Gene set: PMC9528698-NIHMS1835045-supplement-Supp Table 34 8.Xlsx-Control TTN-Gene TTN
Species: Homo sapiens
Database: Enrichr library Rummagene kinases
Study: PMC9528698
Set type: gene sets mined from supplementary tables of open-access papers
Resource: https://rummagene.com/

Genes (195):
PDGFRB, C7, ASS1, CAV1, ADAMTS6, ACTB, RPLP0, CHODL, ZNRD2, RPLP0P6, S100A6, TMEM88, HMCN1, PTMA, RNASE1, S100A4, CXCL12, CXCL2, RASSF9, ZBTB6, TM4SF1, MICOS10-NBL1, SERPING1, CRIM1, CCDC9B,
IFI27L2, ZFP36L2, HSPA5, NAGLU, SAT2, SPRY1, RAMP3, RPS25, RHOBTB1, BNC2, RGS16, HLX, ANXA1, RGS5, AKR1C3, PRDX1, LPAR6, TIMP1, SRSF10, C3, TINAGL1, LSR, DYNLT1, DRD4, GIMAP7,
BATF2, SYPL1, CD34, COL6A3, AKR1C4, PTGER4, ACTA2, APOL1, M6PR, IFITM2, CCND1, AP2M1, NRN1, MAP3K8, PPL, MGP, IGFBP5, TRIB2, RAB32, MYCT1, REEP2, PLS3, CITED2, KDR, MEGF11,
SYNE2, IFI27L1, HERC2, CXCL3, MYO7B, RHBDD3, IFI27, NTHL1, CD63, APOE, ARID5B, FABP5P3, GNG11, RPS18, GBE1, GALE, DIPK1B, NR5A2, HRCT1, APOD, UBE2J1, MGST1, ADH1A, TPPP3, B4GALNT3,
TGFBR2, COXFA4L2, VANGL2, ACTG1, EMCN, TBX3, FABP4, TUBB2A, RABAC1, GASK1B, TMEM178A, LGALS3, H2AJ, TMEM26, CXCL10, ADH1B, ZNF608, MYH6, CST3, ERP29, AKR1C1, VAMP5, CCN1, PNRC1, CDH13,
APLN, DYSF, IGFBP7, NR2F2, PLA2G2A, SREBF1, SERPINF1, GABRR2, ESR1, NOVA1, IER3, CACNB2, APOL2, ARL16, FTL, PCBP1, FAM167B, SLC44A2, CXCL1, MEOX1, TFPI2, SPHK1, NUPR1, DACH1, S100A11,
DCN, CAVIN3, ESR2, FABP5, CFD, VSIR, ETS2, AKR1C2, ZNF436, LAP3, MYOF, SPARC, ADH1C, OCIAD2, A2M, EDN1, RPL3, FADS3, TMSB4X, SFXN3, RPS15, ENAH, TRIML2, STK38L, CPLX1,
PIK3C2G, C1R, TXNRD1, S100A10, OLFML2A, ENO1, IFITM3, MYL6, CCL2, STEAP4, SDF2L1, LMNA, SYF2, PAX8, SPCS2, PLA1A, MMRN2, SLC6A6, RPL10A, NBL1
